# chondrocyte activation (GO:0044566)

Organism: Danio rerio
Source: FishEnrichr library GO Biological Process GeneRIF
Set type: genes linked to the term through PubMed papers that mention both

Genes (12):
192346, col10a1a, creb3l2, ctsk, dchs2, fat3a, gli, matn1, mbtps1, runx2b, scfd1, shha
